Organism: Homo sapiens
Source: KEA3, GTEx.coexp library
Content: genes co-expressed with the kinase across GTEx samples

Co-expressed genes (300):
TRIM21 LINC01800 TRIM25 CD180 TLR7 ARHGAP15 IRAG2 ABI3 PSMB8-AS1 CYTH1 TYK2 POU2AF1 SPIB SYK MEF2B FCGR2B GNGT2 CD27 APOBEC3F APOBEC3G IRF2 HMGB2 DOK1 HCP5 LINC00996
PLAC8 PTPN7 APOBEC3B TBC1D10C ITGAL ALOX5 SOWAHD LCK RASAL3 BIN2 IKZF1 LINC00426 SIT1 TMEM131L ARHGAP45 SLFN12L DEF6 CLEC2D RPS6KA1 CARD9 GRK2 TLR1 AKNA ACAP1 DCP2
SASH3 APBB1IP GMIP RINL TAP1 GPR132 ST8SIA4 SIPA1 APOBEC3D AIM2 PIK3AP1 TMC6 PLEK NCKAP1L CYBA SLAMF6 TRPV2 MCTP2 ENTPD1 CGAS CERKL CYBC1 VAV1 PIK3CG P2RY8
ARPC4 TCL1A HVCN1 CORO7 HLA-F OAS2 CCR6 CNR2 IL12RB1 TNFRSF9 DOK3 HLA-DQA1 MICB ANKRD44 LTB PNOC CEACAM21 MOB1A PARVG LINC01215 TNFAIP8 NLRC5 IRF7 COTL1 SCLT1
ICAM3 RAB8A APOBEC3H CYTIP RNASET2 MAP4K1 CD300A TNF CRLF3 MIR3667HG ZC3H12D IKZF3 FKBP15 SLAMF7 UNC93B1 ARHGDIB INPP5D TLR10 RUBCNL CD58 CD52 LINC00528 NUP210 MCM5 LAPTM5
NLRC3 GPR174 TBXAS1 CD79A MYO1G TMEM106A UCP2 CD33 P2RY10 ADAM8 ARPC1B PTPRC HLA-DMB ITGB2-AS1 PDE6G LAX1 TSPOAP1-AS1 TLR9 WDFY4 PATL2 GRAP IGFLR1 RAC2 NFKBIE UNC13D
PAX5 GPR65 PLCB2 IL16 CD53 PIK3R5 ANP32A CARD11 STK17B CD86 HCLS1 CXorf38 CNPY3 THEMIS2 ZNF101 CLEC17A AIF1 RGS19 LMNB1 FCRLA ISG20 SP110 LYN PTPRCAP LIMD2
EAF2 PIM2 IRF8 SNX20 ARHGAP9 ARID3A PSMB10 UBE2J1 ARL11 CD37 LILRB1 GRB2 TLR6 RCSD1 TMEM156 TNFRSF8 LY86 TNFRSF13C ZNF267 IL10RB LCP1 DOCK8 PFKFB4 RUFY4 NCF1C
ST3GAL2 TRIM22 IL27RA DLEU2 DOCK2 NAPSB CD79B GPR55 MOB3A GMFG IFNAR2 ARPC5 SNX11 HLA-DOA ARHGAP30 MAP4K2 IRF5 LINC01410 FGD3 NCF1 RILPL2 BATF SP140 NMI GIMAP2
HLA-DOB STAP1 KLHDC7B CORO1A PTPN22 HSH2D FMNL1 PSMB8 MYD88 IL2RG PTPN6 IFI30 POU2F2 CSK CD48 TIPE2 SCIMP KLHL6 CD84 ADGRG5 SAMSN1 GRK6 PSMB9 WAS TRAF3IP3
WIPF1 ITGB2 HELB TRIM34 NCF1B ITGA4 STK10 SAILR JAK3 SKAP1 SPN STK4 IL21R MFNG DENND1C LSM6 ARPC3 SH3KBP1 TNFRSF13B LAT2 CXCR3 NIN ARHGAP4 BCL2A1 TMSB4X
BTLA CARD8-AS1 GVINP1 GRAP2 TASL LINC01480 TMC8 MX2 CYBB FERMT3 GPSM3 PIK3CD FCMR LPXN PSTPIP1 ARHGAP25 PLCG2 RHOH CR1 MSL3 LINC00877 LSP1 CCR7 NRROS ITGB7

Kinase: BTK (Bruton tyrosine kinase)
